activating transcription factor binding (GO:0033613)
Caenorhabditis elegans, WormEnrichr library GO Molecular Function AutoRIF

Set type: genes linked to the term through PubMed papers that mention both

Genes (73):
- end-1 (GATA-type domain-containing protein)
- ftn-2 (Ferritin)
- pmk-1 (Mitogen-activated protein kinase pmk-1)
- daf-2 (Insulin-like receptor subunit beta;Protein kinase domain-containing protein;receptor protein-tyrosine kinase)
- haf-1 (HAlF transporter (PGP related))
- pie-1 (Pharynx and intestine in excess protein 1)
- elt-3 (Transcription factor elt-3)
- sma-2 (Dwarfin sma-2;MH2 domain-containing protein)
- mec-3 (Mechanosensory protein 3)
- daf-16 (Forkhead box protein O)
- unc-43 (Calcium/calmodulin-dependent protein kinase II association-domain domain-containing protein;Calcium/calmodulin-dependent protein kinase type II)
- hpo-11 (Protein kinase domain-containing protein)
- nsy-1 (Mitogen-activated protein kinase kinase kinase nsy-1;mitogen-activated protein kinase kinase kinase)
- ced-3 (Cell death protein 3 subunit p17)
- atfs-1 (Stress activated transcription factor atfs-1)
- ced-4 (Cell death protein 4)
- unc-86 (Transcription factor unc-86)
- isp-1 (Cytochrome b-c1 complex subunit Rieske, mitochondrial)
- unc-62 (Homeobox protein unc-62)
- daf-7 (Dauer larva development regulatory growth factor daf-7)
- pag-3 (Zinc finger protein GFI1 homolog pag-3)
- eat-2 (Neuronal acetylcholine receptor subunit eat-2)
- skn-1 (BZIP domain-containing protein;Protein skinhead-1)
- lag-2 (Protein lag-2)
- duox-2 (NAD(P)H oxidase (H2O2-forming))
- ftn-1 (Ferritin)
- aex-3 (MAP kinase-activating death domain protein)
- lin-48 (Transcription factor ovo-like homolog lin-48)
- sek-1 (Dual specificity mitogen-activated protein kinase kinase sek-1)
- atf-7 (Transcription factor atf-7)
- nhr-25 (Nuclear hormone receptor family member nhr-25)
- igdb-2 (Ig-like and fibronectin type-III domain-containing protein 2)
- unc-120 (Serum response factor homolog)
- lin-3 (EGF-like domain-containing protein;Protein lin-3)
- hsf-1 (Heat shock transcription factor hsf-1)
- gcn-2 (Eukaryotic translation initiation factor 2-alpha kinase gcn-2)
- elt-1 (GATA-type domain-containing protein;Transcription factor elt-1)
- cky-1 (PAS domain-containing protein cky-1)
- snpc-4 (snRNA-activating protein complex subunit 4 homolog)
- tph-1 (Biopterin-dependent aromatic amino acid hydroxylase family profile domain-containing protein)
- rbg-3 (Rab-GAP TBC domain-containing protein)
- dkf-2 (Serine/threonine-protein kinase dkf-2)
- bli-3 (Dual oxidase 1)
- wrm-1 (Armadillo repeat-containing protein wrm-1)
- nhr-67 (Nuclear hormone receptor family member nhr-67)
- egl-46 (Transcription factor egl-46)
- egl-4 (cGMP-dependent protein kinase;cGMP-dependent protein kinase egl-4)
- end-3 (GATA-type domain-containing protein)
- C56E6.2 (Ras-related protein Rab-21)
- atf-2 (Transcription factor atf-2)
- ced-9 (Apoptosis regulator ced-9)
- unc-3 (Transcription factor unc-3)
- pal-1 (Homeobox protein pal-1)
- unc-30 (Homeobox domain-containing protein;Homeobox protein unc-30)
- daf-19 (RFX-like transcription factor daf-19)
- mrpl-36 (Ribosomal protein)
- mig-5 (Segment polarity protein dishevelled homolog mig-5)
- elt-2 (Transcription factor elt-2)
- aak-2 (5'-AMP-activated protein kinase catalytic subunit alpha-2)
- mom-4 (Mitogen-activated protein kinase kinase kinase mom-4)
- egl-43 (Zinc finger protein egl-43)
- egl-1 (Programmed cell death activator egl-1)
- unc-55 (Nuclear hormone receptor unc-55)
- sir-2.1 (NAD-dependent protein deacetylase sir-2.1)
- die-1 (C2H2-type domain-containing protein)
- prde-1 (piRNA biogenesis factor prde-1)
- tub-1 (Tubby protein homolog 1)
- dsh-2 (DiSHevelled related)
- smf-3 (NRAMP-like transporter smf-3)
- lit-1 (Serine/threonine kinase NLK)
- hif-1 (Hypoxia-inducible factor 1;PAS domain-containing protein)
- tir-1 (ADP-ribosyl cyclase/cyclic ADP-ribose hydrolase;NAD(+) hydrolase tir-1;Sterile alpha and TIR motif-containing protein 1)
- oxi-1 (Ubiquitin-protein ligase E3B)
